atorvastatin
Homo sapiens, DrugCentral

Targets (6):
- CYP3A4 (cytochrome P450 family 3 subfamily A member 4): pIC50 5.29; enzyme
- HDAC1 (histone deacetylase 1): pIC50 4.93; enzyme
- HDAC2 (histone deacetylase 2): pIC50 4.65; enzyme
- HDAC6 (histone deacetylase 6): pIC50 4.84; enzyme
- HMGCR (3-hydroxy-3-methylglutaryl-CoA reductase): inhibitor; mechanism of action; pIC50 8; enzyme
- NR1I3 (nuclear receptor subfamily 1 group I member 3): nuclear hormone receptor
